Organism: Homo sapiens
Source: Enrichr library lncHUB lncRNA Co-Expression
Set type: genes whose expression correlates most with the named gene across public RNA-seq samples
Resource: https://amp.pharm.mssm.edu/lnchub/

Genes (100):
A1CF, ABCC2, ABCG5, ABCG8, AGMO, AGXT, AKR1C4, ALB, AMBP, ANG, ANKS4B, APOA1, APOC2, APOC3, APOC4-APOC2, APOH, APOM, ARG1, ASL, C12orf43, C2, CCL15, CCL16, COX7B2, CPB2,
CPN1, CSAG1, CSAG2, CSAG3, CYP27A1, CYP7A1, ETFA, F10, F12, F2, FH, FUOM, GALK1, GBP7, GC, GCKR, GJB1, GLYCTK, HCN3, HJV, HNF1A, HNF4A, ITIH1, LBX2, MAGEA12,
MAGEA2, MAGEA2B, MAGEA3, MAGEA6, MAGEC2, MAT1A, MLXIPL, MOGAT3, MPST, MTTP, NPB, NR1I2, NR1I3, OSGIN1, PAQR9, PCK2, PCYT2, PDSS1, PIPOX, PPP4R3C, PRAP1, PROC, PXMP2, RABEPK, RBP4,
RTP3, SCLY, SEMA4G, SERPINA10, SERPINA4, SERPINC1, SERPIND1, SIGMAR1, SLC25A13, SLC35D2, SLC38A3, SLC67A1, TF, TFR2, TGDS, TMEM150B, TMEM45B, TRIM15, TST, UBE2F-SCLY, UGT2B10, UGT2B4, XYLB, ZCCHC9, ZNF511-PRAP1

Gene set: LINC02405
